Organism: Rattus norvegicus
Source: Rat Genome Database disease ontology annotations
Evidence codes: ISO sequence orthology; ISS sequence or structural similarity

Genes annotated directly (2):
- Cfap276 (cilia and flagella associated protein 276): ISS from MouseDO
- Sh3tc2 (SH3 domain and tetratricopeptide repeats 2): ISO from ClinVar

Further genes annotated to more specific terms (16):
- Acox1 (acyl-CoA oxidase 1)
- Bicd2 (BICD cargo adaptor 2)
- Col5a1 (collagen type V alpha 1 chain)
- Cox6a1 (cytochrome c oxidase subunit 6A1)
- Dnm2 (dynamin 2)
- Gbf1 (golgi brefeldin A resistant guanine nucleotide exchange factor 1)
- Gdap1 (ganglioside-induced differentiation-associated-protein 1)
- Gnb4 (G protein subunit beta 4)
- Inf2 (inverted formin 2)
- Kars1 (lysyl-tRNA synthetase 1)
- Mfn2 (mitofusin 2)
- Mpz (myelin protein zero)
- Nefl (neurofilament light chain)
- Plekhg5 (pleckstrin homology and RhoGEF domain containing G5)
- Scn9a (sodium voltage-gated channel alpha subunit 9)
- Yars1 (tyrosyl-tRNA synthetase 1)

Disease: Charcot-Marie-Tooth disease intermediate type
A Charcot-Marie-Tooth disease characterized by motor conduction velocities above and below 38 m/s.
Identifier: DOID:0050543
Synonyms: Charcot-Marie-Tooth, intermediate
Parent terms: is a Charcot-Marie-Tooth disease
Child terms with annotated genes: Charcot-Marie-Tooth disease dominant intermediate G (1); Charcot-Marie-Tooth disease dominant intermediate B (3); Charcot-Marie-Tooth disease recessive intermediate C (1); Charcot-Marie-Tooth disease dominant intermediate C (1); Charcot-Marie-Tooth disease dominant intermediate D (1); Charcot-Marie-Tooth disease recessive intermediate A (4); Charcot-Marie-Tooth disease dominant intermediate A (1); Charcot-Marie-Tooth disease recessive intermediate D (1); Charcot-Marie-Tooth disease recessive intermediate B (1); Charcot-Marie-Tooth disease dominant intermediate E (1); Charcot-Marie-Tooth disease dominant intermediate F (1); Charcot-Marie-Tooth Disease, Dominant Intermediate 3 (1); Charcot-Marie-Tooth Disease, Dominant Intermediate 1 (1)
